SCARNA2
Homo sapiens, miEAA, NPInter mature

microRNAs (42):
hsa-miR-106a-3p hsa-miR-106b-3p hsa-miR-10a-3p hsa-miR-10b-3p hsa-miR-1281 hsa-miR-1324 hsa-miR-185-3p hsa-miR-1908-5p hsa-miR-20b-3p hsa-miR-2115-3p hsa-miR-296-3p hsa-miR-3156-5p hsa-miR-3184-3p hsa-miR-3184-5p hsa-miR-3195 hsa-miR-329-3p hsa-miR-335-3p hsa-miR-339-3p hsa-miR-342-3p hsa-miR-361-3p hsa-miR-362-5p hsa-miR-377-3p hsa-miR-383-5p hsa-miR-423-3p hsa-miR-423-5p
hsa-miR-4303 hsa-miR-4306 hsa-miR-4327 hsa-miR-4644 hsa-miR-503-3p hsa-miR-519d-3p hsa-miR-520g-3p hsa-miR-520h hsa-miR-526b-3p hsa-miR-663a hsa-miR-665 hsa-miR-711 hsa-miR-744-3p hsa-miR-762 hsa-miR-765 hsa-miR-766-3p hsa-miR-93-3p
